Organism: Xenopus laevis
Source: Gene Ontology annotations
Aspect: molecular function
Evidence codes: IEA electronic annotation

Genes annotated directly: enables, IEA (10):
- edem1.L (ER degradation enhancing alpha-mannosidase like protein 1 L homeolog)
- edem2.L (ER degradation enhancer, mannosidase alpha-like 2 L homeolog)
- edem3.L (ER degradation enhancer, mannosidase alpha-like 3 L homeolog)
- edem3.S (ER degradation enhancer, mannosidase alpha-like 3 S homeolog)
- man1a1.L (mannosidase, alpha, class 1A, member 1 L homeolog)
- man1a1.S (mannosidase, alpha, class 1A, member 1 S homeolog)
- man1a2.L (mannosidase, alpha, class 1A, member 2 L homeolog)
- man1b1.L (mannosidase, alpha, class 1B, member 1 L homeolog)
- man1c1.L (mannosidase, alpha, class 1C, member 1 L homeolog)
- man1c1.S (mannosidase, alpha, class 1C, member 1 S homeolog)

GO term: mannosyl-oligosaccharide 1,2-alpha-mannosidase activity
Catalysis of the hydrolysis of the terminal (1->2)-linked alpha-D-mannose residues in an oligo-mannose oligosaccharide.
Identifier: GO:0004571
Parent terms: is a mannosyl-oligosaccharide mannosidase activity
